Ionocyte, Lung
Mus musculus, CellMarker 2.0

Cell Ontology: CL:0005006
Papers: A Synthesis Concerning Conservation and Divergence of Cell Types across Epithelia. Cold Spring Harbor perspectives in biology 2020 (PMID 32122885) | Searching large-scale scRNA-seq databases via unbiased cell embedding with Cell BLAST. Nature communications 2020 (PMID 32651388)
Tissue: Lung
Condition: normal

Marker genes (4):
- Ascl3 (achaete-scute family bHLH transcription factor 3): experiment (PMID 32651388)
- CF: review (PMID 32122885)
- Cftr (CF transmembrane conductance regulator): experiment (PMID 32651388)
- Foxi1 (forkhead box I1): experiment (PMID 32651388)
